Relations of Homo sapiens BACE1 in curated interaction databases, through Pathway Commons

BACE1 interacts with ABCA9 (HPRD) [PMID 15606899]; ADAM10 (IntAct) [PMID 30538620]; ADRB2 (IntAct/BioGRID) [PMID 28298427]; APH1A (IntAct) [PMID 30538620]; APP (IntAct/BioGRID/HPRD) [PMID 10531052, 10677483, 12901838, 16407538, 19251705, 22801501 and 4 more]; ATP1B1 (BIND/HPRD) [PMID 15606899]; ATP5F1A (IntAct) [PMID 20354142]; BRI3 (BioGRID/HPRD) [PMID 15606899]; CALR (IntAct) [PMID 20354142]; CANX (IntAct) [PMID 20354142]; CMPK1 (BIND/HPRD) [PMID 15606899]; COPS5 (BioGRID) [PMID 23926111]; CSNK1D (IntAct/BioGRID/HPRD) [PMID 11278841, 25241761]; EDEM1 (BioGRID) [PMID 32423001]; FBXO2 (BioGRID) [PMID 20854419]; FLOT1 (IntAct) [PMID 24612608]; FLOT2 (IntAct) [PMID 24612608]; FURIN (HPRD) [PMID 10887202]; GDI2 (IntAct) [PMID 20354142]; GGA1 (BIND/IntAct/BioGRID) [PMID 14567678, 15117318, 15466887, 15886016, 26053850]; GGA2 (IntAct/BioGRID/HPRD) [PMID 12135764, 14567678, 26053850]; GGA3 (IntAct/BioGRID) [PMID 14567678, 26053850]; HNF4A (BIND) [PMID 14988562]; HSPA5 (IntAct) [PMID 20354142]; HYOU1 (BioGRID) [PMID 29266373].
BACE1 interacts with IAPP (IntAct) [PMID 26840340]; ITM2B (IntAct) [PMID 23701002]; ITM2C (BIND/HPRD) [PMID 15606899]; KCNC4 (IntAct/BioGRID) [PMID 29507146]; KCNQ1 (BioGRID) [PMID 26454161]; KHSRP (BIND) [PMID 15606899]; KLRC1 (BioGRID) [PMID 33961781]; KLRC3 (BioGRID) [PMID 33961781]; KPNB1 (IntAct) [PMID 16965550]; LRP1 (HPRD) [PMID 15749709]; MMP2 (IntAct/BioGRID/HPRD) [PMID 12586836, 25241761]; MOV10 (BioGRID) [PMID 22658674]; MYLK2 (IntAct) [PMID 20354142]; NCSTN (BIND/IntAct/BioGRID/HPRD) [PMID 12054507, 30538620]; NFKB1 (BioGRID) [PMID 29315574]; NGFR (BioGRID) [PMID 28869759]; NXF1 (BioGRID) [PMID 22658674]; P4HB (IntAct) [PMID 20354142]; PCSK9 (BioGRID) [PMID 18660751]; PDIA3 (BIND/IntAct/HPRD) [PMID 15606899, 20354142]; PLSCR1 (HPRD) [PMID 12586838]; PPIA (IntAct) [PMID 20354142]; PPIB (IntAct) [PMID 20354142]; PSAP (BIND/HPRD) [PMID 15606899]; PSEN1 (BIND/IntAct/HPRD) [PMID 12901838, 30538620].
BACE1 interacts with PSENEN (IntAct) [PMID 30538620]; RANBP9 (BIND/BioGRID/HPRD) [PMID 15606899, 19251705]; RTN1 (HPRD) [PMID 15286784]; RTN2 (HPRD) [PMID 15286784]; RTN3 (IntAct/BioGRID/HPRD) [PMID 15286784, 16965550]; RTN4 (IntAct/BioGRID/HPRD) [PMID 15286784, 16965550]; SCGB1D4 (IntAct/BioGRID) [PMID 28514442, 33961781]; SCGB2A1 (BioGRID) [PMID 33961781]; SELPLG (HPRD) [PMID 14507929]; SLC25A5 (IntAct) [PMID 20354142]; SNX6 (IntAct) [PMID 20354142]; SORT1 (BioGRID) [PMID 21245145]; STUB1 (BioGRID) [PMID 25773675]; TMX1 (IntAct/BioGRID) [PMID 20354142, 29932915]; TRAPPC5 (IntAct) [PMID 20354142]; TUBA1A (IntAct) [PMID 20354142]; TUBB8B (IntAct) [PMID 20354142]; USP8 (BioGRID) [PMID 27302062]; VPS11 (IntAct) [PMID 16965550].
BACE1 is in a complex with PAWR (CORUM) [PMID 15671026].